Organism: Homo sapiens
Source: ChEA3 tissue library, hematopoietic
Content: genes co-expressed with the factor in samples of this tissue

Co-expressed genes (300):
RP11-263I1.1, TAS1R2, CTC-311G1.2, CTD-2576D5.3, AC226150.3, RP11-290D2.5, SPINK6, RP11-485B17.10, RP4-657M3.2, SNRPFP3, CHRNA9, AC092170.1, AF146191.8, OR2M3, CXorf66, OFD1P2Y, RPS20P20, RP11-97F8.1, MTCYBP9, ADAM3A, RP11-157E21.3, LL22NC03-80A10.11, RP4-551E13.2, OR2BH1P, RP11-441A11.1,
RP11-776A13.4, OR11N1P, KCTD9P6, PTCD2P2, RP11-10A2.1, GLYATL3, RPL32P35, AC012497.2, AC005033.6, RGMA, DSCAM, ASTN1, COX6CP11, MTND6P13, SPATA31A7, GNAT3, POTEB3, GARIN3, CH17-262O2.1, RP11-788M5.3, TRAV2, SLC35G2, CYP11A1, PAGE3, IVL,
SIAH1P1, RP11-164H5.1, PNPT1P1, AC009091.1, WDR64, CTC-329H14.1, AC008694.3, RP11-740N7.4, LACRT, ZSCAN5DP, KCNH5, LRRC3C, AL109927.1, CTC-451A6.5, KRT24, KCNIP4, RP11-223J6.1, NBPF13P, POTEB2, VN1R71P, EPHA8, ENO3, PDE4DIPP1, IL17D, RP11-1134I14.2,
ATP5F1EP1, RP11-113A11.3, EMP2, RP11-144C15.1, RP11-338N12.1, ZNF773, UBE2U, CBLL2, RP11-443P15.2, MTND2P30, ADCK1, FSCB, SLC52A3, HCG4B, KCNJ11, RP11-157L3.10, AC062016.1, RBBP4P5, PTP4A1P6, POTEC, AC073065.3, KB-1410C5.4, RP13-24G8.2, OR4Q2, IGKV3OR2-5,
RP11-146N23.1, TYRO3, KRT80, B4GALT4, GEMIN8, KIF6, RP11-229C3.4, AMD1P4, COLEC12, KCTD9P4, MAP3K15, UOX, AC013262.1, RP5-947P14.2, CTD-2192J16.24, PPP1R9A, RBPJP2, FAF2P1, PLAC8L1, AK9, OR4C5, ZFHX4, ADAMTSL2, CDX4, SCRG1,
OR14I1, POU5F1P6, RP11-266L9.4, AMY2A, ZFP14, ZNF843, MEIOC, CH17-64J14.6, RP11-395I6.1, CTD-2026D20.3, SLC7A14, RPL36AP33, POTEB, WNT3A, OCM, RP11-402J6.3, ZNF674, P2RX5-TAX1BP3, DYM, TPD52L1, ZBED8L, SEPHS1, RP11-15G8.1, BORCS8, FAM216A,
CSPG4P12, KRT8P49, GINS3, UNC80, AC091492.2, MAS1, DMRT1, AZU1P1, HCRTR2, GGT5, RP13-619I2.2, AC002543.2, OTOR, TMEM65, ZMAT1, ANKFN1, RP11-206L10.8, C17orf67, BOD1P1, FERRY3, PDE6A, RPL23AP16, CLDN10, CDK7, HRH4,
PGBD5, BEND7, ZNF341, RP11-762H8.2, PCDHB18P, MMP24OS, TSPAN10, TMEM220, PDCD7, ACBD7, CHRNA5, ABCA12, HAP1, RP1-188K17.2, RPL14P5, DRAXIN, AL023806.1, SPATA6L, DMBX1, CCDC43, CCDC157, MYORG, KCNG1, TEN1-CDK3, ZNF283,
RP11-68L18.2, TMEM52B, NEK10, C4BPB, RP3-343K2.4, TMEM130, RIMS2, SFXN2, INAVA, STOML1, NOP56P1, RP11-440D17.1, AC079150.2, MOBP, CYP2C61P, RP11-72M10.7, SNRPA1, NR1I3, ARK2C, CTA-221G9.10, C4orf36, RP11-226E21.4, AC093616.4, OTX2P1, RP11-147B8.2,
RPL12P13, RP11-114G11.3, SCD5, AC016712.1, ADGRF1, RP11-172C16.5, RP11-1110J8.1, LRMDA, NPM1P13, RP11-61D1.2, RP5-1128N12.2, AC074019.2, LRRC7, TM4SF20, KCTD9, PRR19, VPS37C, ADAMTS4, KB-1907C4.2, RP11-1319K7.1, RP11-195E2.2, BLOC1S5, MAGI2, EFCAB6, MMP27,
LL22NC03-23C6.15, RP11-377H23.1, RAB36, AC152010.1, OR5M3, KLC3, OR10Q2P, RPS2P1, WNT9B, CYP17A1, CORIN, KIF4CP, VENTX, CYB5R4, RP11-72J9.1, GALR1, SSX19P, WDR44, RP11-72I18.1, OR7E111P, SSTR2, CT47A7, OR4A47, STAC2, UBTFL5,
BNIP3P3, PLA2G4D, FBXO27, RBM22P2, RP11-347H15.1, AC010095.6, MGAT4D, CHST6, RPS21P8, OAZ3, HRG, OR1AC1P, LRRC19, MRPS17P1, NPFFR1, MCF2L, POLG2, ANXA13, DUX4L37, AC108059.2, MTHFD2P3, RP1-321E8.5, CPT1C, RP4-800O15.3, METTL21A

Transcription factor: ZNF682 (zinc finger protein 682)
